one-carbon metabolic process
Drosophila melanogaster, Gene Ontology annotations

The chemical reactions and pathways involving the transfer of one-carbon units in various oxidation states.

Identifier: GO:0006730
Synonyms: one carbon metabolic process; one carbon metabolism; one-carbon metabolism; one-carbon transfer metabolic process; one-carbon transfer metabolism
Parent terms: is a small molecule metabolic process
Child terms with annotated genes: tetrahydrofolate interconversion (5)
Aspect: biological process
Evidence codes: IBA biological aspect of ancestor; IDA direct assay; IEA electronic annotation

Genes annotated directly (7):
- CG8665 (uncharacterized protein): involved in, IEA
- CAH2 (Carbonic anhydrase 2): involved in, IDA PMID:22989910
- Sfxn2 (Sideroflexin 2): acts upstream of, IDA PMID:30442778
- CAHbeta (Carbonic anhydrase beta): involved in, IDA PMID:20659325; IDA PMID:22989910
- Sfxn1-3 (Sideroflexin 1/3): acts upstream of, IDA PMID:30442778
- Gnmt (Glycine N-methyltransferase): involved in, IBA
- CAH1 (Carbonic anhydrase 1): involved in, IDA PMID:22989910

Further genes annotated to more specific terms (5):
- CG7560 (uncharacterized protein)
- Mthfs (Methenyltetrahydrofolate synthetase)
- Nmdmc (NAD-dependent methylenetetrahydrofolate dehydrogenase)
- pug (pugilist)
- Shmt (Serine hydroxymethyl transferase)
